# GOBP_CELLULAR_RESPONSE_TO_RETINOIC_ACID

Organism: Mus musculus
Source: MSigDB 2026.2.Mm, GO biological process

cellular response to retinoic acid

Members (62):
Abca1 Abl2 Add1 Aldh1a2 Ankk1 Aqp1 Atm Brinp1 Brinp2 Brinp3 Ccl2 Col1a1 Creb1 Cyp26a1 Cyp26b1 Drd2 Epha3 Gsk3b Hand2 Hoxa1 Hoxa2 Htra2 Klf4 Krt13 Lep
Ltk Lyn Mef2c Meiosin Mir3099 Myb Ndufa13 Ntrk3 Osr1 Pax2 Pck1 Phc1 Ptk2b Ptk6 Ptk7 Rara Rarg Rbfox2 Ret Rhox13 Rorb Rxrb Serpinf1 Slc6a4 Snrnp70
Snw1 Sox9 Stra8 T Tat Tbx1 Tead1 Tead2 Tesc Twf2 Yap1 Yes1

Exact source: GO:0071300
